GO term: D-serine transmembrane transporter activity
Species: Escherichia coli K-12
Database: Gene Ontology annotations
Description: Enables the transfer of D-serine from one side of a membrane to the other. D-serine is the D-enantiomer of 2-amino-3-hydroxypropanoic acid.
Identifier: GO:0042945
Synonyms: D-serine permease activity
Parent terms: is a D-amino acid transmembrane transporter activity
Aspect: molecular function
Evidence codes: IMP mutant phenotype; ISS sequence or structural similarity

Genes annotated directly (2):
- dsdX (D-serine transporter): enables, ISS PMID:16952954
- cycA (D-serine/alanine/glycine:H(+)symporter): enables, IMP PMID:4574696
